GO0019827 stem cell maintenance
Homo sapiens, miEAA, miRWalk GO mature

microRNAs (87):
hsa-miR-223-3p, hsa-miR-125a-5p, hsa-miR-146b-5p, hsa-miR-30b-5p, hsa-miR-940, hsa-miR-192-5p, hsa-miR-222-3p, hsa-miR-26b-5p, hsa-miR-155-5p, hsa-miR-1-3p, hsa-miR-877-5p, hsa-let-7b-5p, hsa-miR-103a-3p, hsa-miR-122-5p, hsa-miR-199a-5p, hsa-miR-25-3p, hsa-miR-145-5p, hsa-miR-124-3p, hsa-miR-128-3p, hsa-miR-183-5p, hsa-miR-22-3p, hsa-miR-3200-3p, hsa-miR-196b-5p, hsa-miR-374b-5p, hsa-miR-330-5p,
hsa-let-7b, hsa-miR-519a-3p, hsa-miR-744-5p, hsa-let-7d, hsa-miR-107, hsa-miR-1296-5p, hsa-let-7c-5p, hsa-miR-125b-5p, hsa-miR-455-3p, hsa-miR-92a-3p, hsa-miR-181a-5p, hsa-miR-29c-3p, hsa-miR-101-3p, hsa-miR-106b-5p, hsa-miR-34a-5p, hsa-miR-10a-5p, hsa-miR-335-5p, hsa-miR-98-5p, hsa-miR-137-3p, hsa-miR-100-5p, hsa-miR-130a-3p, hsa-miR-615-3p, hsa-miR-133b, hsa-miR-29b-3p, hsa-miR-135b-5p,
hsa-miR-16-5p, hsa-miR-23b-3p, hsa-let-7d-5p, hsa-let-7a-5p, hsa-miR-18a-5p, hsa-miR-17-5p, hsa-miR-1226-3p, hsa-miR-181c-5p, hsa-miR-24-3p, hsa-miR-215-5p, hsa-miR-196a-5p, hsa-miR-342-5p, hsa-miR-10b-5p, hsa-miR-454-3p, hsa-miR-326, hsa-miR-29a-3p, hsa-miR-34b-3p, hsa-miR-181b-5p, hsa-miR-154-5p, hsa-miR-374a-5p, hsa-miR-424-5p, hsa-miR-296-3p, hsa-miR-425-5p, hsa-miR-186-5p, hsa-miR-106a-5p,
hsa-miR-320a-3p, hsa-miR-130b-3p, hsa-miR-27b-3p, hsa-miR-20a-5p, hsa-miR-26a-5p, hsa-miR-19b-3p, hsa-miR-346, hsa-miR-130b-5p, hsa-miR-221-3p, hsa-miR-21-5p, hsa-miR-34c-5p, hsa-miR-92b-3p
